# Thalassemia Intermedia

Organism: Homo sapiens
Source: DisGeNET, all sources
Class: Disease or Syndrome

Score 0.3 or more (12):
HBA2, HBB, EPO, TFRC, HAMP, CAD, DHODH, LCN2, TFR2, UMPS, CACNA1H, HBB-LCR

Score 0.1 to 0.3 (1):
- HBA1 (hemoglobin subunit alpha 1)

Score below 0.1, mostly text-mined (40):
HBG1, HBG2, ACTB, ALAS2, TNFRSF8, ENTPD1, CD53, CRP, GSTA1, GSTM1, HBD, HFE, JAK2, CD46, MYB, NFE2, NTF6B, PMCH, SALL1, SCD, SLC35A2, UGT1A, HBFQTL2, HPGDS, SLC40A1,
BCL11A, UGT1A10, UGT1A8, UGT1A7, UGT1A6, UGT1A5, UGT1A9, UGT1A4, UGT1A1, UGT1A3, UGGT1, SLCO6A1, GSTK1, LINC01194, RN7SL263P

UMLS: C0271979
